Organism: Homo sapiens
Source: Enrichr library lncHUB lncRNA Co-Expression
Set type: genes whose expression correlates most with the named gene across public RNA-seq samples
Resource: https://amp.pharm.mssm.edu/lnchub/

Genes (100):
AMFR, CBLIF, UXS1, PTGER3, BEND2, SLC9A3, CGNL1, ATP1B1, PGA5, SLC43A2, MFAP3L, RAP1GAP, MPC1, CLDN19, SLC25A4, HOXD8, CYS1, CIROZ, SLC4A9, CDKL1, NFATC1, DMAC2L, TMEM72, SLC6A12, FXYD6-FXYD2,
KCNJ1, PFKFB3, COBLL1, CDH16, OVCH2, PRR35, ADGRF3, PRKN, KCNQ1, HSD11B2, MRPS6, AQP2, SMIM5, CLCNKB, GPAT3, TMEM207, ESRRG, NR3C2, MAL, TFCP2L1, AVPR2, UMOD, CYSTM1, CLCNKA, SLC16A7,
PPP1R1A, SLC4A1, ESRRB, BSND, BICDL1, DUSP9, SLC12A1, SIM1, TRPM5, PDE1A, DNAJC11, EMX1, HSPA2, FXYD2, CLDN8, SLC9A4, MTMR10, ARHGAP24, COL4A4, CYFIP2, LHX5, AIF1L, SLC60A1, TMEM213, SGK2,
SPTBN2, ATP4B, GABARAPL1, PPARGC1A, ATP4A, TMEM61, SCNN1G, WNT9B, C6orf58, EGF, FXYD4, USP2, PAQR5, RANBP3L, SLC14A2, CASR, CMTM4, PRDM16, KCNE2, ATP5F1A, LRIT3, SLC5A3, ATP6V1A, GPR155, PLCL1

Gene set: PRDM16-DT
